Organism: Homo sapiens
Source: DGIdb

Targets (12):
- SCN1A (sodium voltage-gated channel alpha subunit 1): blocker; ChEMBL
- SCN9A (sodium voltage-gated channel alpha subunit 9): blocker; ChEMBL
- SCN8A (sodium voltage-gated channel alpha subunit 8): blocker; ChEMBL
- SCN10A (sodium voltage-gated channel alpha subunit 10): blocker; ChEMBL
- SCN2A (sodium voltage-gated channel alpha subunit 2): blocker; ChEMBL
- SCN5A (sodium voltage-gated channel alpha subunit 5): blocker; ChEMBL
- SCN3A (sodium voltage-gated channel alpha subunit 3): blocker; ChEMBL
- SCN4A (sodium voltage-gated channel alpha subunit 4): blocker; ChEMBL
- SCN11A (sodium voltage-gated channel alpha subunit 11): blocker; ChEMBL
- AR (androgen receptor): DTC
- NFE2L2 (NFE2 like bZIP transcription factor 2): DTC
- SCN7A (sodium voltage-gated channel alpha subunit 7): blocker; ChEMBL

Compound: MORICIZINE HYDROCHLORIDE
